Pericyte, Skin
Homo sapiens, CellMarker 2.0

Cell Ontology: CL:0000669
Papers: Cellular census of human fibrosis defines functionally distinct stromal cell types and states. Nature communications 2020 (PMID 32488016) | A Single-Cell Transcriptomic Atlas of Human Skin Aging. Developmental cell 2020 (PMID 33238152) | Human cutaneous neurofibroma matrisome revealed by single-cell RNA sequencing. Acta neuropathologica communications 2021 (PMID 33413690) | Myofibroblast transcriptome indicates SFRP2 hi fibroblast progenitors in systemic sclerosis skin. Nature communications 2021 (PMID 34282151) | Inhibition of keratinocyte ferroptosis suppresses psoriatic inflammation. Cell death & disease 2021 (PMID 34707088) | Deconvolution of Adult T-Cell Leukemia/Lymphoma With Single-Cell RNA-Seq Using Frozen Archived Skin Tissue Reveals New Subset of Cancer-Associated Fibroblast. Frontiers in immunology 2022 (PMID 35464471)
Tissue: Skin
Condition: normal

Marker genes (10):
- PHLDA1 (pleckstrin homology like domain family A member 1): experiment (PMID 34707088)
- ACTA2 (actin alpha 2, smooth muscle): experiment (PMID 33238152, 33413690, 34707088)
- JAG1 (jagged canonical Notch ligand 1): experiment (PMID 32488016)
- TAGLN (transgelin): experiment (PMID 34707088)
- MCAM (melanoma cell adhesion molecule): reported as CD146; experiment (PMID 32488016, 33413690)
- RGS5 (regulator of G protein signaling 5): experiment (PMID 33238152, 33413690, 35464471)
- SMN1 (survival of motor neuron 1, telomeric): reported as SMA; experiment (PMID 33413690)
- TINAGL1 (tubulointerstitial nephritis antigen like 1): experiment (PMID 33413690)
- CFB (complement factor B): reported as FB; experiment (PMID 33238152)
- PDGFRB (platelet derived growth factor receptor beta): experiment (PMID 33238152, 34282151)
